Gene set: Pearson greater than 0.3 for OPC at 20 percent O2
Species: Homo sapiens
Database: Enrichr library Enrichr Users Contributed Lists 2020
Set type: gene lists contributed by users
Resource: https://maayanlab.cloud/Enrichr

Genes (151):
ABRA, ACSL5, AFAP1, ALOX5AP, APLF, APOOL, AQP11, ARAF, ASIC5, ASXL1, BAG6, BRD9, BRPF3, BTN2A1, BTN2A2, BTN2A3P, CCDC22, CCDC3, CCHCR1, CCRL2, CD177, CEACAM1, CEACAM21, CEACAM5, CEACAM6,
CEACAM7, CENPI, CLCA1, CLCF1, CLIC1, CRISPLD2, CRYAA, CSNK2B, CUTA, CYSLTR1, DHX16, DIO2, DOCK2, EBP, EHMT2, EVI2B, EXOC2, EXOC3, FBXO9, FCAMR, FMO3, FPR1, GCNT1, GNA11, GPKOW,
GPR83, GRIN2A, HCCS, HCN4, HDAC6, HK3, HLF, HTRA4, HUWE1, IL33, IL6, KISS1, KLHL4, KRT81, KRTAP2-1, KRTAP2-2, KRTAP2-3, KRTAP2-4, KRTAP4-11, LAMP2, LAS1L, LBP, LGALS12, LY6G5B, MAGT1,
MAK, MAP3K3, MED14, MRPL14, MSL3, MTCH1, NFKBIE, NLRP10, NOG, NOL7, NREP, NXF3, OR1A1, OR1A2, OTC, PAOX, PDCD1LG2, PDZD11, PECAM1, PGM3, PIN4, PLIN2, POLA1, PPEF2, PQBP1,
PRR18, PRRC2A, PSG1, PSG3, PSG4, PSG6, PSG7, PSG8, PSG9, PSMG4, RAB32, RAPH1, REPS2, RGS7, RGS7BP, RRAGB, RUNX2, SEC14L1, SEMG1, SEMG2, SERPINB6, SERPINB9, SLC22A4, SLC35B3, SLC9A7,
SLIT2, SNRPC, SRF, STK38, SUV39H1, SYTL4, TAAR9, TBC1D25, TCF19, TMEM132C, TMEM132D, TMEM217, TMEM217B, TRA, TRAC, UPRT, USP12, USP9X, UXT, WDR13, WHR1, WNT5B, ZFAND3, ZFX, ZKSCAN3,
ZKSCAN4
